Organism: Homo sapiens
Source: Harmonizome dataset CTD Gene-Chemical Interactions
Set type: chemical
Association: gene-chemical associations by manual literature curation
Measurement: association by literature curation

Genes (35):
ABCB1, ABCC1, BCL2A1, BCL2L1, BCL2L11, BIRC2, BIRC5, CASP3, CASP9, CCNA2, CCNB1, CDKN1A, CFLAR, CYP1A1, CYP2B6, CYP3A4, CYP3A5, EGFR, ERBB2, EWSR1, FLI1, FOLR2, H2AX, H3-4, ICAM1,
MAPK1, MAPK3, MCL1, NFKB1, NFKBIA, PARP1, RAF1, RB1, RELA, XIAP

Set: romidepsin
Link: http://ctdbase.org/detail.go?type=chem&acc=C087123
